Disease: Bronchitis
Species: Homo sapiens
Database: DisGeNET, all sources
UMLS: C0006277
Class: Disease or Syndrome

Score 0.1 to 0.3 (2):
HDAC2, RNF168

Score below 0.1, mostly text-mined (56):
- COPD (Pulmonary disease, chronic obstructive, severe early-onset)
- CFTR (CF transmembrane conductance regulator)
- ATR (ATR checkpoint kinase)
- CD59 (CD59 molecule (CD59 blood group))
- CRP (C-reactive protein)
- CSF2 (colony stimulating factor 2)
- EGFR (epidermal growth factor receptor)
- ELANE (elastase, neutrophil expressed)
- ELN (elastin)
- EPHB2 (EPH receptor B2)
- EPHX1 (epoxide hydrolase 1)
- ERN1 (endoplasmic reticulum to nucleus signaling 1)
- FOXJ1 (forkhead box J1)
- FLNA (filamin A)
- GABPA (GA binding protein transcription factor subunit alpha)
- GPT (glutamic--pyruvic transaminase)
- GYPA (glycophorin A (MNS blood group))
- GYPB (glycophorin B (MNS blood group))
- GYPE (glycophorin E (MNS blood group))
- IFNA1 (interferon alpha 1)
- IFNA13 (interferon alpha 13)
- IL1RN (interleukin 1 receptor antagonist)
- IL4 (interleukin 4)
- CXCL8 (C-X-C motif chemokine ligand 8)
- IRF4 (interferon regulatory factor 4)
- LTA (lymphotoxin alpha)
- MBL2 (mannose binding lectin 2)
- MUC5AC (mucin 5AC, oligomeric mucus/gel-forming)
- NFE2L2 (NFE2 like bZIP transcription factor 2)
- PDE4A (phosphodiesterase 4A)
- PLOD1 (procollagen-lysine,2-oxoglutarate 5-dioxygenase 1)
- MAPK1 (mitogen-activated protein kinase 1)
- MAPK8 (mitogen-activated protein kinase 8)
- PTGDS (prostaglandin D2 synthase)
- RAB5A (RAB5A, member RAS oncogene family)
- RAG1 (recombination activating 1)
- ROS1 (ROS proto-oncogene 1, receptor tyrosine kinase)
- SARS1 (seryl-tRNA synthetase 1)
- CCL5 (C-C motif chemokine ligand 5)
- TGFB1 (transforming growth factor beta 1)
- TP53 (tumor protein p53)
- VEGFA (vascular endothelial growth factor A)
- XBP1 (X-box binding protein 1)
- XPC (XPC complex subunit, DNA damage recognition and repair factor)
- PLA2G6 (phospholipase A2 group VI)
- TNFRSF18 (TNF receptor superfamily member 18)
- KEAP1 (kelch like ECH associated protein 1)
- POSTN (periostin)
- HPGDS (hematopoietic prostaglandin D synthase)
- SGSM3 (small G protein signaling modulator 3)
- SARS2 (seryl-tRNA synthetase 2, mitochondrial)
- ERVK-6 (endogenous retrovirus group K member 6, envelope)
- HDAC11 (histone deacetylase 11)
- SPECC1 (sperm antigen with calponin homology and coiled-coil domains 1)
- MIR146A (microRNA 146a)
- ERVK-32 (endogenous retrovirus group K member 32, envelope)
